# tracheal diverticulum vascular element

Organism: Mus musculus
Source: Alliance of Genome Resources curated wild-type expression
Aspect: anatomical structure

Genes expressed here (1):
- Sgk1 (serum/glucocorticoid regulated kinase 1): (TS15, RNA in situ) PMID:14613977

Identifier: EMAPA:16743
Parent terms: is a respiratory system vascular element; part of tracheal diverticulum
